Relations of Homo sapiens CELF1 in curated interaction databases, through Pathway Commons

CELF1 interacts with ABCA10 (HPRD) [PMID 16169070]; ADAR (BioGRID) [PMID 29395067]; AGO1 (BioGRID) [PMID 29395067]; AGO2 (BioGRID) [PMID 29395067]; AGO3 (BioGRID) [PMID 29395067]; AKAP1 (IntAct) [PMID 31413325]; ALG13 (BioGRID) [PMID 29395067]; ALYREF (BioGRID) [PMID 29395067]; ANKHD1 (BioGRID) [PMID 29395067]; APP (BioGRID) [PMID 21832049]; ASB8 (IntAct) [PMID 31413325]; ATF1 (BioGRID) [PMID 29395067]; ATXN2 (BioGRID) [PMID 29395067]; BICC1 (BioGRID) [PMID 29395067]; BMI1 (BioGRID) [PMID 24457600]; BRD4 (BioGRID) [PMID 35987950]; CAPRIN1 (BioGRID) [PMID 29395067]; CCAR1 (BioGRID) [PMID 29395067]; CCAR2 (BioGRID) [PMID 29395067]; CCDC88A (IntAct/BioGRID) [PMID 26496610]; CCNF (BioGRID) [PMID 36114006]; CDK8 (IntAct/BioGRID) [PMID 26496610]; CDKN1B (BioGRID) [PMID 26535026]; CDKN2AIP (BioGRID) [PMID 29395067]; CELF2 (IntAct/BioGRID) [PMID 29395067, 31413325].
CELF1 interacts with CEP170P1 (IntAct/BioGRID) [PMID 26496610]; CEP85 (BioGRID) [PMID 29395067]; CERK (IntAct/BioGRID) [PMID 26496610]; CIZ1 (BioGRID) [PMID 29395067]; COPS5 (IntAct) [PMID 31413325]; CPEB4 (BioGRID) [PMID 29395067]; CPSF4 (BioGRID) [PMID 29395067]; CPSF6 (BioGRID) [PMID 29395067]; CPSF7 (BioGRID) [PMID 29395067]; CS (BioGRID) [PMID 35831314]; CSDE1 (BioGRID) [PMID 29395067]; CSTF3 (BioGRID) [PMID 29395067]; CUX1 (IntAct) [PMID 31413325]; CXXC5 (IntAct) [PMID 31413325]; DAP3 (BioGRID) [PMID 29395067]; DAZAP1 (BioGRID) [PMID 29395067]; DAZL (BioGRID) [PMID 29395067]; DCAF4 (BioGRID) [PMID 37689310]; DDX5 (BioGRID) [PMID 29395067]; DDX6 (BioGRID) [PMID 29395067]; DHX40 (BioGRID) [PMID 29395067]; DMPK (BIND/HPRD) [PMID 9371827, 14657503]; EIF4E (BioGRID) [PMID 29395067]; EIF4ENIF1 (BioGRID) [PMID 29395067]; ELAVL1 (BioGRID) [PMID 19322201, 26344197, 29395067].
CELF1 interacts with ESR2 (BioGRID) [PMID 29509190]; ESRP2 (BioGRID) [PMID 29395067]; ESS2 (BioGRID) [PMID 29395067]; EWSR1 (BioGRID) [PMID 29395067]; EZH2 (BioGRID) [PMID 27634302]; FAM120A (BioGRID) [PMID 29395067]; FAM120C (BioGRID) [PMID 29395067]; FUBP1 (IntAct/BioGRID) [PMID 16169070, 29395067]; FUBP3 (BioGRID) [PMID 29395067]; FUS (BioGRID) [PMID 29395067]; G3BP1 (BioGRID) [PMID 26777405, 29395067]; G3BP2 (BioGRID) [PMID 29395067]; GPATCH8 (BioGRID) [PMID 29395067]; GRAMD1B (IntAct) [PMID 31413325]; GRSF1 (BioGRID) [PMID 29395067]; H2BC3 (BioGRID) [PMID 27248496]; H4C1 (BioGRID) [PMID 27248496, 30804502]; H4C11 (BioGRID) [PMID 27248496, 30804502]; H4C12 (BioGRID) [PMID 27248496, 30804502]; H4C13 (BioGRID) [PMID 27248496, 30804502]; H4C14 (BioGRID) [PMID 27248496, 30804502]; H4C15 (BioGRID) [PMID 27248496, 30804502]; H4C16 (BioGRID) [PMID 27248496, 30804502]; H4C2 (BioGRID) [PMID 27248496, 30804502]; H4C3 (BioGRID) [PMID 27248496, 30804502].
CELF1 interacts with H4C4 (BioGRID) [PMID 27248496, 30804502]; H4C5 (BioGRID) [PMID 27248496, 30804502]; H4C6 (BioGRID) [PMID 27248496, 30804502]; H4C8 (BioGRID) [PMID 27248496, 30804502]; H4C9 (BioGRID) [PMID 27248496, 30804502]; HELZ (BioGRID) [PMID 29395067]; HNRNPA1 (BioGRID) [PMID 29395067, 34079125]; HNRNPA2B1 (BioGRID) [PMID 29395067]; HNRNPA3 (BioGRID) [PMID 29395067]; HNRNPAB (BioGRID) [PMID 29395067]; HNRNPC (IntAct/BioGRID) [PMID 22365833, 29395067]; HNRNPCL2 (BioGRID) [PMID 33961781]; HNRNPD (BioGRID) [PMID 29395067]; HNRNPDL (IntAct/BioGRID) [PMID 29395067, 31413325]; HNRNPF (BioGRID) [PMID 29395067]; HNRNPH1 (IntAct/BioGRID) [PMID 16946708, 26760575]; HNRNPK (BioGRID) [PMID 29395067]; HNRNPL (BioGRID) [PMID 29395067]; HNRNPM (BioGRID) [PMID 29395067]; HNRNPR (BioGRID) [PMID 29395067]; HNRNPU (BioGRID) [PMID 29395067]; HNRNPUL1 (BioGRID) [PMID 29395067]; HSD3B7 (BioGRID) [PMID 34079125]; IFI27L2 (IntAct) [PMID 31413325]; IGF2BP1 (BioGRID) [PMID 29395067].
CELF1 interacts with IGF2BP2 (BioGRID) [PMID 29395067]; IGF2BP3 (BioGRID) [PMID 29395067]; ILF2 (BioGRID) [PMID 29395067]; ILF3 (BioGRID) [PMID 29395067]; KARS1 (IntAct) [PMID 31413325]; KHDRBS1 (BioGRID) [PMID 29395067]; KHSRP (BioGRID) [PMID 29395067]; KIF2A (IntAct/BioGRID) [PMID 26496610]; LARP4 (BioGRID) [PMID 29395067]; LARP4B (BioGRID) [PMID 29395067]; LRRK2 (IntAct) [PMID 31046837]; LSM12 (BioGRID) [PMID 29395067]; LSM14A (BioGRID) [PMID 29395067]; MAPK3 (IntAct/BioGRID) [PMID 26496610]; MATR3 (BioGRID) [PMID 29395067]; MBNL1 (IntAct/BioGRID) [PMID 16946708, 29395067]; MBNL2 (BioGRID) [PMID 29395067]; MCRIP1 (BioGRID) [PMID 29395067]; MCRIP2 (BioGRID) [PMID 29395067]; MEX3A (BioGRID) [PMID 29395067]; MEX3D (BioGRID) [PMID 29395067]; MIR106B (BioGRID) [PMID 28431233]; MIR107 (BioGRID) [PMID 28431233]; MIR10B (BioGRID) [PMID 28431233]; MIR128-1 (BioGRID) [PMID 28431233].
CELF1 interacts with MIR138-2 (BioGRID) [PMID 28431233]; MIR140 (BioGRID) [PMID 28431233]; MIR143 (BioGRID) [PMID 28431233]; MIR155 (BioGRID) [PMID 28431233]; MIR15B (BioGRID) [PMID 28431233]; MIR17 (BioGRID) [PMID 28431233]; MIR18B (BioGRID) [PMID 28431233]; MIR199A1 (BioGRID) [PMID 28431233]; MIR19A (BioGRID) [PMID 28431233]; MIR19B1 (BioGRID) [PMID 28431233]; MIR19B2 (BioGRID) [PMID 28431233]; MIR205 (BioGRID) [PMID 28431233]; MIR206 (BioGRID) [PMID 28431233]; MIR20B (BioGRID) [PMID 28431233]; MIR21 (BioGRID) [PMID 28431233]; MIR214 (BioGRID) [PMID 28431233]; MIR221 (BioGRID) [PMID 28431233]; MIR25 (BioGRID) [PMID 28431233]; MIR29B2 (BioGRID) [PMID 28431233]; MIR29C (BioGRID) [PMID 28431233]; MIR31 (BioGRID) [PMID 28431233]; MIR34A (BioGRID) [PMID 28431233]; MIR34B (BioGRID) [PMID 28431233]; MIR363 (BioGRID) [PMID 28431233]; MIR7-2 (BioGRID) [PMID 28431233].
CELF1 interacts with MIR9-1 (BioGRID) [PMID 28431233]; MIR9-2 (BioGRID) [PMID 28431233]; MIR92A1 (BioGRID) [PMID 28431233]; MIR92A2 (BioGRID) [PMID 28431233]; MIRLET7A3 (BioGRID) [PMID 28431233]; MIRLET7B (BioGRID) [PMID 28431233]; MIRLET7E (BioGRID) [PMID 28431233]; MIRLET7F1 (BioGRID) [PMID 28431233]; MIRLET7G (BioGRID) [PMID 28431233]; MIRLET7I (BioGRID) [PMID 28431233]; MKNK2 (IntAct/BioGRID) [PMID 26496610]; MKRN2 (BioGRID) [PMID 29395067]; MOV10 (BioGRID) [PMID 29395067]; MRPL4 (BioGRID) [PMID 29395067]; MRPL45 (BioGRID) [PMID 29395067]; MRPS17 (BioGRID) [PMID 29395067]; MRPS18B (BioGRID) [PMID 29395067]; MRPS2 (BioGRID) [PMID 29395067]; MRPS22 (BioGRID) [PMID 29395067]; MRPS23 (BioGRID) [PMID 29395067]; MRPS24 (BioGRID) [PMID 29395067]; MRPS25 (BioGRID) [PMID 29395067]; MRPS26 (BioGRID) [PMID 29395067]; MRPS27 (BioGRID) [PMID 29395067]; MRPS28 (BioGRID) [PMID 29395067].
CELF1 interacts with MRPS31 (BioGRID) [PMID 29395067]; MRPS34 (BioGRID) [PMID 29395067]; MRPS35 (BioGRID) [PMID 29395067]; MRPS5 (BioGRID) [PMID 29395067]; MRPS6 (BioGRID) [PMID 29395067]; MRPS7 (BioGRID) [PMID 29395067]; MRPS9 (BioGRID) [PMID 29395067]; MSI1 (BioGRID) [PMID 33961781]; NCOA5 (BioGRID) [PMID 29395067]; NONO (BioGRID) [PMID 29395067]; NOVA2 (BioGRID) [PMID 29395067]; NR2C2 (BioGRID) [PMID 30463901]; NUDT21 (BioGRID) [PMID 29395067]; NUP42 (BioGRID) [PMID 33961781]; NYNRIN (BioGRID) [PMID 29395067]; OGT (BioGRID) [PMID 32994395]; OTUD4 (BioGRID) [PMID 29395067]; PABPC1 (BioGRID) [PMID 29395067]; PABPC4 (BioGRID) [PMID 29395067]; PAN3 (BioGRID) [PMID 29395067]; PATL1 (BioGRID) [PMID 29395067]; PAX6 (IntAct) [PMID 31413325]; PCBP1 (BioGRID) [PMID 29395067]; PCBP2 (BioGRID) [PMID 29395067]; PCF11 (BioGRID) [PMID 29395067].
CELF1 interacts with PDE1C (BioGRID) [PMID 35831314]; PML (BioGRID) [PMID 34795231]; PPBP (IntAct/BioGRID/HPRD) [PMID 16169070]; PPIL4 (BioGRID) [PMID 29395067]; PQBP1 (BioGRID) [PMID 29395067]; PRMT1 (BioGRID) [PMID 29395067]; PRRC2A (BioGRID) [PMID 29395067]; PRRC2B (BioGRID) [PMID 29395067]; PRRC2C (BioGRID) [PMID 29395067]; PSMD10 (BioGRID) [PMID 30109252]; PSPC1 (BioGRID) [PMID 29395067]; PTBP1 (BioGRID) [PMID 29395067]; PTBP2 (BioGRID) [PMID 29395067]; PTBP3 (IntAct/BioGRID) [PMID 22575643, 29395067]; PTCD3 (BioGRID) [PMID 29395067]; PUM1 (BioGRID) [PMID 29395067]; PUM2 (BioGRID) [PMID 29395067]; PURG (BioGRID) [PMID 33961781]; QKI (BioGRID) [PMID 29395067, 33961781]; R3HDM1 (BioGRID) [PMID 29395067]; R3HDM2 (IntAct/BioGRID) [PMID 29395067, 31413325]; RABIF (BioGRID) [PMID 33961781]; RALY (IntAct/BioGRID) [PMID 22365833, 29395067]; RAVER1 (BioGRID) [PMID 29395067]; RAVER2 (BioGRID) [PMID 29395067].
CELF1 interacts with RBM10 (BioGRID) [PMID 29395067]; RBM12 (BioGRID) [PMID 29395067]; RBM14 (BioGRID) [PMID 29395067]; RBM20 (BioGRID) [PMID 29395067]; RBM27 (BioGRID) [PMID 29395067]; RBM33 (BioGRID) [PMID 29395067]; RBM39 (BioGRID) [PMID 28302793]; RBM47 (BioGRID) [PMID 29395067]; RBM5 (BioGRID) [PMID 29395067]; RBM6 (BioGRID) [PMID 29395067]; RBMS1 (BioGRID) [PMID 29395067]; RBMS2 (BioGRID) [PMID 29395067]; RBMX (BioGRID) [PMID 29395067]; RC3H1 (BioGRID) [PMID 29395067, 30209976]; RC3H2 (BioGRID) [PMID 29395067]; RIGI (BioGRID) [PMID 32513696]; RNMT (BioGRID) [PMID 29395067]; RPA1 (BioGRID) [PMID 24332808]; RPA2 (BioGRID) [PMID 24332808]; RPA3 (BioGRID) [PMID 24332808]; RPIA (BioGRID) [PMID 35831314]; SCAF4 (BioGRID) [PMID 29395067]; SCAF8 (BioGRID) [PMID 29395067]; SECISBP2 (BioGRID) [PMID 29395067]; SF1 (BioGRID) [PMID 29395067].
CELF1 interacts with SFPQ (BioGRID) [PMID 29395067]; SLC25A14 (IntAct) [PMID 31413325]; SMAP2 (BioGRID) [PMID 29395067]; SMG5 (BioGRID) [PMID 29395067]; SMG7 (BioGRID) [PMID 29395067]; SNCA (BioGRID) [PMID 36634849]; SNRNP70 (IntAct) [PMID 31413325]; SREK1 (BioGRID) [PMID 29395067]; SRSF11 (BioGRID) [PMID 29395067]; STAU1 (BioGRID) [PMID 36232890]; STAU2 (BioGRID) [PMID 29395067]; STRAP (BioGRID) [PMID 29395067]; STRBP (BioGRID) [PMID 29395067]; SUGP1 (BioGRID) [PMID 29395067]; SYNCRIP (BioGRID) [PMID 29395067]; TAF15 (BioGRID) [PMID 29395067]; TARDBP (IntAct/BioGRID) [PMID 20020773, 29395067, 32814053]; TCERG1 (BioGRID) [PMID 29395067]; TDRD3 (BioGRID) [PMID 29395067]; TIAL1 (BioGRID) [PMID 29395067]; TNRC6A (BioGRID) [PMID 29395067]; TNRC6B (BioGRID) [PMID 29395067]; TNRC6C (BioGRID) [PMID 29395067]; TOM1L1 (IntAct/BioGRID/HPRD) [PMID 16169070]; TOP3B (BioGRID) [PMID 29395067].
CELF1 interacts with TRIM25 (BioGRID) [PMID 29117863]; TRIM50 (BioGRID) [PMID 28431233]; TRIM67 (BioGRID) [PMID 36215168]; TUT4 (BioGRID) [PMID 29395067]; U2AF2 (BioGRID) [PMID 29395067]; UBAP2 (BioGRID) [PMID 29395067]; UBAP2L (BioGRID) [PMID 29395067]; UGDH (BioGRID) [PMID 35831314]; UPF1 (BioGRID) [PMID 29395067]; USP10 (IntAct/BioGRID) [PMID 19615732]; VPS26A (IntAct/BioGRID) [PMID 26496610]; WBP11 (BioGRID) [PMID 29395067]; WDR33 (BioGRID) [PMID 29395067]; WDR76 (BioGRID) [PMID 27248496]; XRN2 (BioGRID) [PMID 29395067]; YBX3 (BioGRID) [PMID 29395067]; YLPM1 (BioGRID) [PMID 29395067]; YTHDF1 (BioGRID) [PMID 29395067]; YTHDF2 (BioGRID) [PMID 29395067]; YTHDF3 (BioGRID) [PMID 29395067]; YWHAH (IntAct) [PMID 31413325]; ZC3H4 (BioGRID) [PMID 29395067]; ZC3H7A (BioGRID) [PMID 29395067]; ZCCHC3 (BioGRID) [PMID 29395067]; ZFR (BioGRID) [PMID 29395067].
CELF1 interacts with ZNF703 (BioGRID) [PMID 29395067]; ZRANB1 (BioGRID) [PMID 35944360].